Organism: Homo sapiens
Source: miEAA, miRTarBase mature

microRNAs (137):
hsa-miR-1-3p, hsa-miR-103a-2-5p, hsa-miR-106a-5p, hsa-miR-106b-5p, hsa-miR-1249-5p, hsa-miR-1252-5p, hsa-miR-1253, hsa-miR-1273h-5p, hsa-miR-1321, hsa-miR-1468-3p, hsa-miR-146a-5p, hsa-miR-149-3p, hsa-miR-155-5p, hsa-miR-17-3p, hsa-miR-17-5p, hsa-miR-1827, hsa-miR-205-5p, hsa-miR-206, hsa-miR-20a-5p, hsa-miR-20b-5p, hsa-miR-21-5p, hsa-miR-211-5p, hsa-miR-24-3p, hsa-miR-30a-5p, hsa-miR-30b-3p,
hsa-miR-30b-5p, hsa-miR-30c-5p, hsa-miR-30d-5p, hsa-miR-30e-5p, hsa-miR-31-5p, hsa-miR-3160-3p, hsa-miR-3174, hsa-miR-3175, hsa-miR-3179, hsa-miR-3180-5p, hsa-miR-3192-5p, hsa-miR-3202, hsa-miR-329-3p, hsa-miR-335-5p, hsa-miR-345-5p, hsa-miR-3609, hsa-miR-3612, hsa-miR-362-3p, hsa-miR-3689a-3p, hsa-miR-3689b-3p, hsa-miR-3689c, hsa-miR-3689d, hsa-miR-374a-5p, hsa-miR-3910, hsa-miR-3941,
hsa-miR-4256, hsa-miR-4261, hsa-miR-4311, hsa-miR-4443, hsa-miR-4476, hsa-miR-4487, hsa-miR-4496, hsa-miR-4510, hsa-miR-4536-5p, hsa-miR-4690-5p, hsa-miR-4706, hsa-miR-4728-5p, hsa-miR-4739, hsa-miR-4749-5p, hsa-miR-4756-5p, hsa-miR-4762-3p, hsa-miR-4789-3p, hsa-miR-4796-3p, hsa-miR-4797-3p, hsa-miR-485-5p, hsa-miR-490-3p, hsa-miR-519a-3p, hsa-miR-519b-3p, hsa-miR-519c-3p, hsa-miR-519d-3p,
hsa-miR-520a-5p, hsa-miR-525-5p, hsa-miR-526b-3p, hsa-miR-548ah-5p, hsa-miR-548an, hsa-miR-548p, hsa-miR-552-3p, hsa-miR-558, hsa-miR-5681a, hsa-miR-5692b, hsa-miR-5692c, hsa-miR-580-5p, hsa-miR-603, hsa-miR-6073, hsa-miR-6124, hsa-miR-6127, hsa-miR-6129, hsa-miR-613, hsa-miR-6130, hsa-miR-6133, hsa-miR-6134, hsa-miR-6499-3p, hsa-miR-650, hsa-miR-6505-5p, hsa-miR-6507-3p,
hsa-miR-651-3p, hsa-miR-6512-5p, hsa-miR-652-3p, hsa-miR-6731-3p, hsa-miR-6731-5p, hsa-miR-6760-5p, hsa-miR-6768-5p, hsa-miR-6770-5p, hsa-miR-6779-5p, hsa-miR-6780a-5p, hsa-miR-6785-5p, hsa-miR-6797-5p, hsa-miR-6799-5p, hsa-miR-6815-3p, hsa-miR-6825-5p, hsa-miR-6826-5p, hsa-miR-6844, hsa-miR-6851-5p, hsa-miR-6873-5p, hsa-miR-6876-5p, hsa-miR-6878-5p, hsa-miR-6880-5p, hsa-miR-6883-5p, hsa-miR-6884-5p, hsa-miR-7106-5p,
hsa-miR-7111-5p, hsa-miR-744-5p, hsa-miR-766-5p, hsa-miR-7847-3p, hsa-miR-7851-3p, hsa-miR-8085, hsa-miR-8485, hsa-miR-877-5p, hsa-miR-889-3p, hsa-miR-9-5p, hsa-miR-921, hsa-miR-93-5p

microRNA set: NFAT5
